response to reactive oxygen species
Mus musculus, miEAA, miRPathDB GO Biological process mature

microRNAs (2):
- mmu-miR-186-5p
- mmu-miR-142a-5p
